# disruption of plasma membrane integrity in another organism

Organism: Rattus norvegicus
Source: Gene Ontology annotations
Aspect: biological process
Evidence codes: IBA biological aspect of ancestor

The disruption of the cell membrane of another organism, leading to damage or temporary subversion of the membrane.

Genes annotated directly: involved in, IBA (10):
Defa24 Defa3 Defa31 Defa5 Defa6 Defa8 Defa9 Defal1 Np4 Ratnp-3b

Identifier: GO:0051673
Synonyms: disruption by organism of host cell membrane; disruption of membrane integrity in another organism; membrane disruption in other organism; perturbation of plasma membrane integrity in another organism
Parent terms: is a disruption of cellular anatomical structure in another organism
